# mdm4

Organism: Homo sapiens
Source: Harmonizome dataset GeneRIF Biological Term Annotations
Set type: biological term
Association: gene-biological term associations from literature-supported statements describing functions of genes
Measurement: association by literature curation

MDM4, p53 regulator. This gene encodes a nuclear protein that contains a p53 binding domain at the N-terminus and a RING finger domain at the C-terminus, and shows structural similarity to p53-binding protein MDM2. Both proteins bind the p53 tumor suppressor protein and inhibit its activity, and have been shown to be overexpressed in a variety of human cancers. However, unlike MDM2 which degrades p53, this protein inhibits p53 by binding its transcriptional activation domain. This protein also interacts with MDM2 protein via the RING finger domain, and inhibits the latter's degradation. So this protein can reverse MDM2-targeted degradation of p53, while maintaining suppression of p53 transactivation and apoptotic functions. Alternatively spliced transcript variants encoding different isoforms have been noted for this gene. [provided by RefSeq, Feb 2011] (NCBI Entrez Gene Database, 4194)

Genes (10):
MIR191, MDM4, TP53, NPM1, GNA12, MIR34A, TP63, MDM2, MIR10A, GNA13
